Organism: Mus musculus
Source: miEAA, miRWalk GO mature

microRNAs (5):
mmu-miR-124-3p, mmu-miR-324-3p, mmu-miR-301b-3p, mmu-miR-24-3p, mmu-miR-19b-3p

microRNA set: GO0043266 regulation of potassium ion transport
